Organism: Rattus norvegicus
Source: Gene Ontology annotations
Aspect: biological process
Evidence codes: IEA electronic annotation; ISO sequence orthology; ISS sequence or structural similarity

Genes annotated directly (2):
- Nudt5 (nudix hydrolase 5): involved in, ISS; ISO
- Rbks (ribokinase): involved in, IEA

GO term: D-ribose catabolic process
The chemical reactions and pathways resulting in the breakdown of D-ribose (ribo-pentose).
Identifier: GO:0019303
Synonyms: D-ribose breakdown; D-ribose catabolism; D-ribose degradation
Parent terms: is a D-ribose metabolic process; is a pentose catabolic process
